PC(18:3(6Z,9Z,12Z)/18:1(11Z))
Homo sapiens, Harmonizome dataset HMDB Metabolites of Enzymes

Link: http://www.hmdb.ca/metabolites/HMDB08169
Set type: metabolite
Association: protein-metabolite associations by manual literature curation
Measurement: association by literature curation

Genes (77):
- ABCB4 (ATP binding cassette subfamily B member 4)
- APOA5 (apolipoprotein A5)
- ARFGAP1 (ARF GTPase activating protein 1)
- ATP10A (ATPase phospholipid transporting 10A (putative))
- ATP10B (ATPase phospholipid transporting 10B (putative))
- ATP10D (ATPase phospholipid transporting 10D (putative))
- ATP11A (ATPase phospholipid transporting 11A)
- ATP11B (ATPase phospholipid transporting 11B (putative))
- ATP11C (ATPase phospholipid transporting 11C (ATP11C blood group))
- ATP8A1 (ATPase phospholipid transporting 8A1)
- ATP8A2 (ATPase phospholipid transporting 8A2)
- ATP8B1 (ATPase phospholipid transporting 8B1)
- ATP8B2 (ATPase phospholipid transporting 8B2)
- ATP8B3 (ATPase phospholipid transporting 8B3)
- ATP8B4 (ATPase phospholipid transporting 8B4 (putative))
- ATP9A (ATPase phospholipid transporting 9A)
- BDH1 (3-hydroxybutyrate dehydrogenase 1)
- CEPT1 (choline/ethanolamine phosphotransferase 1)
- CHKA (choline kinase alpha)
- CHPT1 (choline phosphotransferase 1)
- CLC (Charcot-Leyden crystal galectin)
- LCAT (lecithin-cholesterol acyltransferase)
- LPCAT1 (lysophosphatidylcholine acyltransferase 1)
- LPCAT2 (lysophosphatidylcholine acyltransferase 2)
- LPCAT3 (lysophosphatidylcholine acyltransferase 3)
- LRAT (lecithin retinol acyltransferase)
- LYPLA1 (lysophospholipase 1)
- LYPLA2 (lysophospholipase 2)
- MOGAT2 (monoacylglycerol O-acyltransferase 2)
- PCTP (phosphatidylcholine transfer protein)
- PCYT1A (phosphate cytidylyltransferase 1A, choline)
- PCYT1B (phosphate cytidylyltransferase 1B, choline)
- PEBP1 (phosphatidylethanolamine binding protein 1)
- PEBP4 (phosphatidylethanolamine binding protein 4)
- PEMT (phosphatidylethanolamine N-methyltransferase)
- PITPNA (phosphatidylinositol transfer protein alpha)
- PITPNB (phosphatidylinositol transfer protein beta)
- PITPNM1 (phosphatidylinositol transfer protein membrane associated 1)
- PITPNM2 (phosphatidylinositol transfer protein membrane associated 2)
- PITPNM3 (PITPNM family member 3)
- PLA2G10 (phospholipase A2 group X)
- PLA2G12A (phospholipase A2 group XIIA)
- PLA2G12B (phospholipase A2 group XIIB)
- PLA2G15 (phospholipase A2 group XV)
- PLA2G1B (phospholipase A2 group IB)
- PLA2G2A (phospholipase A2 group IIA)
- PLA2G2C (phospholipase A2 group IIC)
- PLA2G2D (phospholipase A2 group IID)
- PLA2G2E (phospholipase A2 group IIE)
- PLA2G2F (phospholipase A2 group IIF)
- PLA2G3 (phospholipase A2 group III)
- PLA2G4A (phospholipase A2 group IVA)
- PLA2G4B (phospholipase A2 group IVB)
- PLA2G4C (phospholipase A2 group IVC)
- PLA2G4D (phospholipase A2 group IVD)
- PLA2G4E (phospholipase A2 group IVE)
- PLA2G4F (phospholipase A2 group IVF)
- PLA2G5 (phospholipase A2 group V)
- PLA2G6 (phospholipase A2 group VI)
- PLB1 (phospholipase B1)
- PLCD3 (phospholipase C delta 3)
- PLD1 (phospholipase D1)
- PLD2 (phospholipase D2)
- PLD3 (phospholipase D family member 3)
- PLD4 (phospholipase D family member 4)
- PLD6 (phospholipase D family member 6)
- PLSCR1 (phospholipid scramblase 1)
- PLSCR2 (phospholipid scramblase 2)
- PLSCR3 (phospholipid scramblase 3)
- PLSCR4 (phospholipid scramblase 4)
- PLSCR5 (phospholipid scramblase family member 5)
- PLTP (phospholipid transfer protein)
- PNPLA6 (patatin like domain 6, lysophospholipase)
- PTDSS1 (phosphatidylserine synthase 1)
- SCGB1A1 (secretoglobin family 1A member 1)
- SGMS1 (sphingomyelin synthase 1)
- SGMS2 (sphingomyelin synthase 2)
